autosomal recessive congenital nystagmus 8
Homo sapiens, Alliance of Genome Resources disease annotations

An autosomal recessive congenital nystagmus characterized by the presence of bilateral horizontal nystagmus in the absence of other neurologic signs or symptoms and that has material basis in homozygous mutation in the ROBO1 gene on chromosome 3p12.3.

Identifier: DOID:0061178
Synonyms: congenital nystagmus 8; congenital nystagmus 8, autosomal recessive; NYS8
Parent terms: is a autosomal recessive congenital nystagmus
Evidence codes: IAGP association of genotype and phenotype

Associated genes (1):
- ROBO1 (roundabout guidance receptor 1): implicated, IAGP
